Relations of Saccharomyces cerevisiae SYT1 in curated interaction databases, through Pathway Commons

SYT1 interacts with ARF1 (BioGRID) [PMID 20841378]; ARF2 (BioGRID) [PMID 10430582]; ARL1 (BioGRID) [PMID 20841378, 26966233]; ART5 (IntAct) [PMID 17559233]; ATG13 (IntAct) [PMID 17559233]; CDC25 (IntAct) [PMID 17559233]; CDH1 (IntAct) [PMID 17559233]; HLR1 (IntAct) [PMID 17559233]; LRE1 (IntAct) [PMID 17559233]; LSP1 (IntAct) [PMID 17559233]; MAF1 (IntAct) [PMID 17559233]; MCM10 (IntAct) [PMID 17559233]; MHP1 (IntAct) [PMID 17559233]; MKS1 (IntAct) [PMID 17559233]; NAB2 (BioGRID) [PMID 19840948]; NPR1 (IntAct) [PMID 17559233]; PEF1 (IntAct) [PMID 17559233]; PTK1 (IntAct) [PMID 17559233]; PTK2 (IntAct) [PMID 17559233]; RAI1 (IntAct) [PMID 17559233]; RBL2 (IntAct) [PMID 17559233]; RCN2 (IntAct) [PMID 17559233]; ROD1 (IntAct) [PMID 17559233]; RPS3 (IntAct) [PMID 17559233]; SAP1 (IntAct) [PMID 17559233].
SYT1 interacts with SLX4 (IntAct) [PMID 17559233]; SND1 (IntAct) [PMID 17559233]; SNT1 (IntAct) [PMID 17559233]; SSA1 (IntAct/BioGRID) [PMID 17559233, 19536198, 22940862]; SSA2 (IntAct/BioGRID) [PMID 17559233, 19536198, 22940862]; UTP6 (IntAct) [PMID 17559233]; XBP1 (IntAct) [PMID 17559233].